microRNA set: Myt1
Species: Mus musculus
Database: miEAA, miRTarBase mature

microRNAs (2):
mmu-miR-324-3p, mmu-miR-340-5p
